CCDC117 (Homo sapiens): relations recorded in curated interaction databases

CCDC117 interacts with BAG1 (IntAct/BioGRID) [PMID 28514442, 33961781]; BAG2 (BioGRID) [PMID 33961781]; ELAVL1 (BioGRID) [PMID 19322201]; HSP90AA1 (IntAct/BioGRID) [PMID 19875381, 25036637, 28514442, 33961781]; HSP90AA4P (IntAct) [PMID 28514442]; HSP90AA5P (BioGRID) [PMID 33961781]; HSP90AB1 (IntAct/BioGRID) [PMID 25036637, 26186194, 33961781]; HSP90AB3P (BioGRID) [PMID 33961781]; HSP90AB4P (BioGRID) [PMID 33961781]; HSPA1A (BioGRID) [PMID 33961781]; HSPA1B (BioGRID) [PMID 33961781]; HSPA1L (BioGRID) [PMID 26186194]; HSPA2 (BioGRID) [PMID 33961781]; HSPA4 (BioGRID) [PMID 26186194, 33961781]; HSPA6 (BioGRID) [PMID 33961781]; HSPA7 (BioGRID) [PMID 33961781]; HSPA8 (IntAct/BioGRID) [PMID 26186194, 28514442, 33961781]; HSPBP1 (IntAct/BioGRID) [PMID 28514442]; OBSL1 (BioGRID) [PMID 26186194]; PHKA1 (BioGRID) [PMID 26186194, 28514442, 33961781]; PSIP1 (BioGRID) [PMID 35831314]; RAB6B (IntAct/BioGRID) [PMID 28514442, 33961781]; SLC35B2 (BioGRID) [PMID 35271311]; STIP1 (IntAct/BioGRID) [PMID 25036637, 26186194, 28514442, 33239621, 33961781, 35271311]; USP19 (BioGRID) [PMID 33961781].
CCDC117 interacts with VSIG8 (BioGRID) [PMID 33961781].